# ectodermal dysplasia 11B

Organism: Rattus norvegicus
Source: Rat Genome Database disease ontology annotations
Evidence codes: ISO sequence orthology

A hypohidrotic ectodermal dysplasia that has material basis in homozygous or compound heterozygous mutation in the EDARADD gene on chromosome 1q42-q43.

Genes annotated directly (1):
- Edaradd (EDAR associated via death domain): ISO from OMIM; ISO from ClinVar PMID:11780064

Identifier: DOID:0111654
Synonyms: ECTD11B; ectodermal dysplasia 11B, hypohidrotic/hair/tooth type, autosomal recessive
Parent terms: is a autosomal recessive disease; is a hypohidrotic ectodermal dysplasia
